Organism: Homo sapiens
Source: DisGeNET, all sources
Class: Neoplastic Process

Score 0.3 or more (12):
- NF2 (NF2, moesin-ezrin-radixin like (MERLIN) tumor suppressor)
- AKT1 (AKT serine/threonine kinase 1)
- ALAD (aminolevulinate dehydratase)
- CST3 (cystatin C)
- CSTB (cystatin B)
- CTSL (cathepsin L)
- HES1 (hes family bHLH transcription factor 1)
- PGR (progesterone receptor)
- PTEN (phosphatase and tensin homolog)
- SMO (smoothened, frizzled class receptor)
- MLLT10 (MLLT10 histone lysine methyltransferase DOT1L cofactor)
- BAP1 (BRCA1 associated deubiquitinase 1)

Score below 0.1, mostly text-mined (10):
ROS1, ALK, BRAF, CA2, EGFR, RET, SPP1, TFE3, CD274, EHD2

Disease: Psammomatous Meningioma
UMLS: C0334607
